Life stage: 243 min post first-cleavage Ce
Species: Caenorhabditis elegans
Database: WormBase development annotations
Description: The time period encompassing the 243rd minute post first cleavage at 20 Centigrade with respect to Sulston's lineage tree.
Identifier: WBls:0000354
Parent terms: is a occurrent; is a C. elegans life stage occurring during gastrulation; part of gastrulating embryo Ce

Genes expressed at this stage: WBPaper00040986 (98):
alr-1 ama-1 attf-2 attf-4 B0310.2 C25D7.10 C50F7.5 cdc-5L ceh-16 ceh-21 ceh-32 ceh-36 ceh-41 ceh-43 ceh-6 cep-1 cnd-1 dhhc-10 die-1 dmd-4 dpl-1 dpy-31 dsl-1 eef-1A.1 egl-27
egl-5 elt-1 elt-2 elt-6 eor-1 F16B12.6 F21D5.9 fkh-4 gadr-1 ges-1 glp-1 hlh-1 hlh-16 hlh-26 hlh-3 hmg-1.2 hnd-1 isw-1 lgmn-1 lin-1 lin-11 lin-13 lin-26 lin-32 lin-39
lir-2 lsy-27 mab-5 madf-10 mel-28 mep-1 mir-57 mnm-2 moe-3 myrf-2 nfyb-1 nhr-171 nhr-2 nhr-23 nhr-25 nhr-49 nhr-67 nhr-68 nhr-69 nhr-79 nob-1 pal-1 pax-3 pbrm-1 pgp-2
pgp-3 pha-4 pros-1 R144.3 rad-54.L2 rbm-26 saeg-2 sdz-28 sdz-38 sma-9 sup-37 swsn-7 T22C8.3 tbx-11 tbx-35 tbx-8 tbx-9 tlp-1 tps-2 unc-130 vab-7 zip-8 zip-9
